Set: Fibroblastic Reticular Cell (id:243)
Species: Homo sapiens
Database: Enrichr library HuBMAP ASCT plus B augmented w RNAseq Coexpression
Set type: marker genes of a cell type
Resource: https://hubmapconsortium.github.io/ccf-asct-reporter/

Genes (103):
DCN IGHG2 ASPN CCL21 VCAM1 JCHAIN TPSB2 ADGRF5 LUM MMP12 RNASE1 TPSAB1 IGLC2 LYVE1 PODN UBD FPR3 C7 OLFML1 ISLR RAMP3 FNDC1 ADGRL4 RARRES2 COX4I2
IGKV3-20 C1S DPT C1QA CXCL13 CCL18 CMKLR1 CLEC14A C1R LRRC32 MT1M REM1 CCL13 FOLR2 C1QB FDCSP C2 COL1A2 CXCL12 COL6A3 FMO2 GJA4 POSTN CCL11 CCL19
CXCL9 SYNPO2 IL7 SLCO2B1 SLAMF8 CDH5 IGHG3 IL33 CD34 IGHA1 TMEM176B CCL8 TNFSF11 ECSCR SELE ACVRL1 OR2I1 CD209 ACTA2 ENPP2 HLA-DPA1 ADAMDEC1 MXRA5 IGHG1 MRC1
TMEM176A SERPING1 PDGFRB CCL15-CCL14 CXCL10 PDGFRA HLA-DPB1 CCL14 CYP7B1 CH25H IGLC1 HSD11B1 PLA2G2A IGHG4 PLVAP IGKC A2M ADH1B SPARCL1 C1QC CCL2 CXCL14 IGKV4-1 APLNR ACKR1
PLA1A COL3A1 FMOD
